GO term: negative regulation of vascular permeability
Species: Homo sapiens
Database: Gene Ontology annotations
Description: Any process that reduces the extent to which blood vessels can be pervaded by fluid.
Identifier: GO:0043116
Synonyms: down regulation of vascular permeability; down-regulation of vascular permeability; downregulation of vascular permeability
Parent terms: is a regulation of vascular permeability
Child terms with annotated genes: negative regulation of transport across blood-brain barrier (1); negative regulation of blood-brain barrier permeability (3)
Aspect: biological process
Evidence codes: IDA direct assay; IEA electronic annotation; IMP mutant phenotype; ISS sequence or structural similarity

Genes annotated directly (15):
- MIR23A (microRNA 23a): involved in, IDA (occurs in endothelial cell of umbilical vein) PMID:27741223
- FERMT2 (FERM domain containing kindlin 2): involved in, IMP PMID:28799653; IEA
- AMOT (angiomotin): involved in, IDA PMID:16043488
- ADM (adrenomedullin): involved in, IEA
- RAMP2 (receptor activity modifying protein 2): involved in, IDA PMID:18097473
- CEACAM1 (CEA cell adhesion molecule 1): involved in, ISS
- PDE3A (phosphodiesterase 3A): involved in, IMP PMID:17704206
- AKAP12 (A-kinase anchoring protein 12): involved in, IEA
- PDE2A (phosphodiesterase 2A): involved in, IMP PMID:17704206
- PTPRJ (protein tyrosine phosphatase receptor type J): involved in, IDA PMID:19332538
- ADORA2A (adenosine A2a receptor): involved in, IEA
- SLIT2 (slit guidance ligand 2): involved in, IDA PMID:18345009
- ANGPT1 (angiopoietin 1): involved in, IDA PMID:14978158; IDA PMID:19297368
- CLDN5 (claudin 5): involved in, IMP (occurs in brain microvascular endothelial cell) PMID:28961379
- DDAH1 (dimethylarginine dimethylaminohydrolase 1): involved in, IDA (occurs in pulmonary artery endothelial cell; part of cellular response to hypoxia) PMID:24895913

Further genes annotated to more specific terms (4):
- ABCC8 (ATP binding cassette subfamily C member 8)
- APOE (apolipoprotein E)
- SH3GL2 (SH3 domain containing GRB2 like 2, endophilin A1)
- VEGFA (vascular endothelial growth factor A)
